Organism: Xenopus laevis
Source: Alliance of Genome Resources disease annotations
Evidence codes: IEA electronic annotation

Associated genes (2):
- tnni3.L (troponin I3, cardiac type L homeolog): implicated via orthology, IEA based on TNNI3 (Hsa)
- tnni3.S (troponin I3, cardiac type S homeolog): implicated via orthology, IEA based on TNNI3 (Hsa)

Disease: dilated cardiomyopathy 2A
A dilated cardiomyopathy that has material basis in mutation in the TNNI3 gene on chromosome 19q13.
Identifier: DOID:0110460
Synonyms: CARDIOMYOPATHY, CONGESTIVE, AUTOSOMAL RECESSIVE; CMD2A
Parent terms: is a autosomal recessive disease; is a dilated cardiomyopathy
